Organism: Homo sapiens
Source: Enrichr library Orphanet Augmented 2021
Set type: genes associated with a disease
Resource: http://www.orphadata.org/

Genes (101):
ACE2, ADGRG7, AGR3, ALPI, AOC1, APOA4, APOBEC1, AQP12A, AQP12B, ATOH1, BNIP5, BTNL3, C11orf86, C3orf85, CDH17, CDX1, CDX2, CEACAM18, CEACAM20, CEACAM7, CLCA1, CLRN3, DDC, DEFA5, DEFA6,
DMBT1, EPS8L3, FABP1, FABP2, FAM3D, GBA3, GCG, GUCA2A, GUCA2B, HEPACAM2, HMGCS2, HNF4A, HNF4G, IHH, ISX, ITLN1, KLK15, KRT20, LGALS4, LRRC19, LRRC31, MEP1A, MEP1B, MOGAT2, MS4A12,
MS4A18, MS4A8, MUC13, MUC17, MUC2, MYO1A, NAT2, NHERF4, NXPE1, NXPE2, NXPE4, OLFM4, OTC, PHGR1, PLA2G2A, PNLIPRP2, PPP1R14D, PRR15L, RBP2, REG1A, REG1B, REG3A, REG4, RETNLB, RFX6,
RNF186, SI, SLC13A2, SLC17A4, SLC26A3, SLC39A5, SLC44A4, SLC5A1, SLC6A19, SPINK1, SPINK4, TFF3, TINAG, TMEM238L, TMIGD1, TMPRSS2, TRIM15, TRIM40, TSPAN8, UGT1A10, UGT2A3, UGT2B15, UGT2B17, URAD, USH1C,
ZG16

Gene list: Congenital sucrase-isomaltase deficiency ORPHA:35122
